Organism: Caenorhabditis elegans
Source: Alliance of Genome Resources disease annotations
Further genes annotated only to more specific terms: 807
Evidence codes: IEA electronic annotation

Associated genes (11):
- age-1 (Phosphatidylinositol 3-kinase age-1): implicated via orthology, IEA based on Pi3K92E (Dme)
- daf-2 (Insulin-like receptor subunit beta;Protein kinase domain-containing protein;receptor protein-tyrosine kinase): implicated via orthology, IEA based on InR (Dme)
- dgk-3 (putative diacylglycerol kinase 3): implicated via orthology, IEA based on Dgk (Dme)
- eif-2gamma (protein-synthesizing GTPase): implicated via orthology, IEA based on GCD11 (Sce)
- hxk-1 (Phosphotransferase): implicated via orthology, IEA based on Hex-A (Dme), Hex-C (Dme)
- hxk-2 (Phosphotransferase): implicated via orthology, IEA based on Hex-C (Dme)
- hxk-3 (Phosphotransferase): implicated via orthology, IEA based on Hex-A (Dme), Hex-C (Dme)
- nipi-3 (Protein nipi-3): implicated via orthology, IEA based on trbl (Dme)
- rsks-1 (Ribosomal protein S6 kinase beta): implicated via orthology, IEA based on S6k (Dme)
- trmt-10A (tRNA (guanine(9)-N(1))-methyltransferase): implicated via orthology, IEA based on TRM10 (Sce)
- unc-103 (Cyclic nucleotide-binding domain-containing protein;Potassium voltage-gated channel unc-103): implicated via orthology, IEA based on Kcnh6 (Mmu)

Disease: glucose metabolism disease
A carbohydrate metabolic disorder that is characterized by blood glucose levels which cannot be maintained within the normal range.
Identifier: DOID:4194
Synonyms: disorder of glucose metabolism; glucose metabolic disorder; glucose metabolic disorders; glucose metabolism disorder; glucose metabolism disorders
Parent terms: is a carbohydrate metabolic disorder
Child terms with annotated genes: triosephosphate isomerase deficiency (1); glucose transporter type 1 deficiency syndrome (7); Fanconi-Bickel syndrome (2); phosphoglycerate kinase 1 deficiency (1); prediabetes syndrome (10); hyperinsulinism (197); hyperglycemia (88); Glycosuria (5); diabetes mellitus (742); hypoglycemia (66)
